# SEC27

Organism: Saccharomyces cerevisiae
Source: Enrichr library PPI Hub Proteins
Set type: proteins that physically interact with the named protein or belong to its complex
Resource: http://amp.pharm.mssm.edu/X2K

Genes (126):
AAP1 ACB1 ACC1 ACS2 ADE17 APA1 ARC18 ARF1 ARG4 AUR1 AYR1 BCY1 BTN2 CAP2 CCT2 CCT6 CDC39 CDC7 CMK1 COP1 COR1 CPR6 CTR1 DBF2 DHH1
DHR2 DNM1 EAP1 EMP47 ERG27 ERV29 ERV41 GAL7 GDH2 GLO3 GPT2 HCH1 HLJ1 HRT1 HSP104 HSP78 HSP82 HUG1 IDH1 INO1 KEX1 LIA1 LSP1 LYS12 MAE1
MDJ1 MEH1 MGT1 MLS1 MRPL10 OM45 PCT1 PDA1 PET9 PGK1 PGM2 PHB2 PIL1 PLM2 PLN1 PRB1 PRE10 PRO2 PRO3 PRP11 PSA1 RAD50 RAD59 RAS2 RBD2
RET2 RET3 RNR2 RPC40 RPL7A RPN7 RPT3 RTN2 RVB2 RVS161 SDH4 SEC18 SEC21 SEC26 SEC27 SEC28 SEH1 SIS1 SLY1 SMI1 SNA3 SNC2 SRV2 SSA1 SSA2
SSB1 SSD1 SSE1 SSE2 SSK1 SSL2 SSZ1 STI1 STU2 TCP1 TEF4 TIF34 TIF35 TPA1 TPK3 TRP2 TRP4 TUB2 TVP15 URA7 VMA2 VPS27 XDJ1 YOP1 YPT1
YTA7
